Compound: VIPADENANT
Species: Homo sapiens
Database: Probes & Drugs

Targets (4):
- ADORA1 (adenosine A1 receptor): antagonist; biochemical pActivity 7.17; cellular pActivity 7.08
- ADORA3 (adenosine A3 receptor): antagonist; biochemical pActivity 6.0; cellular pActivity 5.9
- ADORA2A (adenosine A2a receptor): antagonist; biochemical pActivity 8.89; cellular pActivity 9.04; drug target
- ADORA2B (adenosine A2b receptor): antagonist; biochemical pActivity 7.2; cellular pActivity 7.35
